phosphorylase kinase activity
Gallus gallus, Gene Ontology annotations

Catalysis of the reaction: 4 ATP + 2 phosphorylase b = 4 ADP + phosphorylase a.

Identifier: GO:0004689
Synonyms: phosphorylase kinase, intrinsic catalyst activity
Parent terms: is a calcium/calmodulin-dependent protein kinase activity
Aspect: molecular function
Evidence codes: IBA biological aspect of ancestor; IEA electronic annotation

Genes annotated directly (1):
- PHKG1 (phosphorylase kinase catalytic subunit gamma 1): enables, IEA; IBA
